# Human adenovirus 36 E3 50K (CR1b)

Organism: Homo sapiens
Source: Enrichr library Virus-Host PPI P-HIPSTer 2020
Set type: human proteins that interact, or are predicted to interact, with a virus or viral protein
Resource: http://phipster.org/

Genes (44):
- ADGRA3 (adhesion G protein-coupled receptor A3)
- ADRB2 (adrenoceptor beta 2)
- APP (amyloid beta precursor protein)
- ARHGEF4 (Rho guanine nucleotide exchange factor 4)
- B2M (beta-2-microglobulin)
- BAG3 (BAG cochaperone 3)
- BARD1 (BRCA1 associated RING domain 1)
- BRCA1 (BRCA1 DNA repair associated)
- CD8A (CD8 subunit alpha)
- CTNNB1 (catenin beta 1)
- ECT2 (epithelial cell transforming 2)
- ELAVL1 (ELAV like RNA binding protein 1)
- ESR1 (estrogen receptor 1)
- EZR (ezrin)
- FN1 (fibronectin 1)
- GRB2 (growth factor receptor bound protein 2)
- HMCN2 (hemicentin 2)
- HSPG2 (heparan sulfate proteoglycan 2)
- IL40 (interleukin 40)
- ITGA4 (integrin subunit alpha 4)
- KAZALD1 (Kazal type serine peptidase inhibitor domain 1)
- KIR3DS1 (killer cell immunoglobulin like receptor, three Ig domains and short cytoplasmic tail 1)
- LIG4 (DNA ligase 4)
- LILRB1 (leukocyte immunoglobulin like receptor B1)
- LILRB2 (leukocyte immunoglobulin like receptor B2)
- MSN (moesin)
- MYBPC3 (myosin binding protein C3)
- MYBPHL (myosin binding protein H like)
- NBN (nibrin)
- NPM1 (nucleophosmin 1)
- PARP1 (poly(ADP-ribose) polymerase 1)
- PAXIP1 (PAX interacting protein 1)
- PFAS (phosphoribosylformylglycinamidine synthase)
- PSMD4 (proteasome 26S subunit ubiquitin receptor, non-ATPase 4)
- RFC1 (replication factor C subunit 1)
- SIRT1 (sirtuin 1)
- SMAD3 (SMAD family member 3)
- SRC (SRC proto-oncogene, non-receptor tyrosine kinase)
- STAT1 (signal transducer and activator of transcription 1)
- STAT3 (signal transducer and activator of transcription 3)
- SUMO2 (small ubiquitin like modifier 2)
- TTN (titin)
- VCAM1 (vascular cell adhesion molecule 1)
- XRCC1 (X-ray repair cross complementing 1)
